tissue homeostasis
Canis lupus familiaris, Gene Ontology annotations

A homeostatic process involved in the maintenance of an internal steady state within a defined tissue of an organism, including control of cellular proliferation and death and control of metabolic function.

Identifier: GO:0001894
Parent terms: is a anatomical structure homeostasis; part of multicellular organismal-level homeostasis
Child terms with annotated genes: retina homeostasis (23); epithelial structure maintenance (24); maintenance of blood-brain barrier (7); maintenance of lens transparency (2); bone resorption (4); homeostasis of number of cells within a tissue (3); inhibition of non-skeletal tissue mineralization (1); cartilage homeostasis (1)
Aspect: biological process
Evidence codes: IEA electronic annotation; ISS sequence or structural similarity

Genes annotated directly (2):
- SOX9 (SRY-box transcription factor 9): involved in, ISS
- CD34 (CD34 molecule): involved in, IEA; ISS

Genes annotated directly: involved in, IEA (4):
PERP, PRICKLE1, WWTR1, YAP1

Further genes annotated to more specific terms (63):
- CDH23 (cadherin related 23)
- DRAM2 (DNA damage regulated autophagy modulator 2)
- PBLD (phenazine biosynthesis like protein domain containing)
- CDHR1 (cadherin related family member 1)
- FRAS1 (Fraser extracellular matrix complex subunit 1)
- CLRN1 (clarin 1)
- MUC4 (mucin 4, cell surface associated)
- OCLN (occludin)
- ADGRV1 (adhesion G protein-coupled receptor V1)
- NFKBIZ (NFKB inhibitor zeta)
- NOTCH1 (notch receptor 1)
- BBS12 (Bardet-Biedl syndrome 12)
- TFF3 (trefoil factor 3)
- NOD2 (nucleotide binding oligomerization domain containing 2)
- TLR9 (toll like receptor 9)
- VSIG1 (V-set and immunoglobulin domain containing 1)
- NXNL2 (nucleoredoxin like 2)
- WHRN (whirlin)
- BBS1 (Bardet-Biedl syndrome 1)
- CCDC66 (coiled-coil domain containing 66)
- PTK2B (protein tyrosine kinase 2 beta)
- TFF2 (trefoil factor 2)
- SPATA7 (spermatogenesis associated 7)
- TJP3 (tight junction protein 3)
- NPHP3 (nephrocystin 3)
- TPP1 (tripeptidyl peptidase 1)
- TULP1 (TUB like protein 1)
- ACP5 (acid phosphatase 5, tartrate resistant)
- GPR55 (G protein-coupled receptor 55)
- RP1L1 (RP1 like 1)
- FREM2 (FRAS1 related extracellular matrix 2)
- USH1G (USH1 protein network component sans)
- ALPL (alkaline phosphatase, biomineralization associated)
- CRACD (capping protein inhibiting regulator of actin dynamics)
- ANGPT1 (angiopoietin 1)
- RPE65 (retinoid isomerohydrolase RPE65)
- CNGB1 (cyclic nucleotide gated channel subunit beta 1)
- BBS10 (Bardet-Biedl syndrome 10)
- TFF1 (trefoil factor 1)
- COMP (cartilage oligomeric matrix protein)
- CRB2 (crumbs cell polarity complex component 2)
- PKP3 (plakophilin 3)
- TJP2 (tight junction protein 2)
- CLDN5 (claudin 5)
- CXADR (CXADR Ig-like cell adhesion molecule)
- SH3GL2 (SH3 domain containing GRB2 like 2, endophilin A1)
- MAK (male germ cell associated kinase)
- LSR (lipolysis stimulated lipoprotein receptor)
- STRAP (serine/threonine kinase receptor associated protein)
- PROM1 (prominin 1)
- DLG1 (discs large MAGUK scaffold protein 1)
- MIP (major intrinsic protein of lens fiber)
- STK39 (serine/threonine kinase 39)
- IL10RA (interleukin 10 receptor subunit alpha)
- NXNL1 (nucleoredoxin like 1)
- INAVA (innate immunity activator)
- TLR4 (toll like receptor 4)
- SCRIB (scribble planar cell polarity protein)
- ILDR1 (immunoglobulin like domain containing receptor 1)
- PRRC1 (proline rich coiled-coil 1)
- PIWIL4 (piwi like RNA-mediated gene silencing 4)
- RP1 (RP1 axonemal microtubule associated)
- TJP1 (tight junction protein 1)
